Organism: Mus musculus
Source: miEAA, GO Annotations indirect mature

microRNAs (55):
mmu-miR-7b-5p, mmu-miR-30e-5p, mmu-miR-683, mmu-miR-181b-5p, mmu-miR-212-3p, mmu-miR-297a-5p, mmu-miR-26a-5p, mmu-miR-3569-3p, mmu-miR-541-5p, mmu-miR-362-3p, mmu-miR-181a-5p, mmu-miR-1955-5p, mmu-miR-3064-3p, mmu-miR-129-1-3p, mmu-miR-34b-5p, mmu-miR-693-5p, mmu-miR-421-3p, mmu-miR-5113, mmu-miR-129-2-3p, mmu-miR-142a-5p, mmu-miR-505-3p, mmu-miR-3058-5p, mmu-miR-17-5p, mmu-miR-93-5p, mmu-miR-15a-5p,
mmu-miR-3090-3p, mmu-miR-301b-3p, mmu-miR-149-5p, mmu-miR-3087-3p, mmu-let-7b-5p, mmu-miR-5125, mmu-miR-34a-5p, mmu-miR-466i-3p, mmu-miR-292a-5p, mmu-miR-665-3p, mmu-miR-350-3p, mmu-miR-3085-3p, mmu-miR-106a-5p, mmu-miR-132-3p, mmu-miR-452-3p, mmu-miR-1199-5p, mmu-miR-717, mmu-miR-19b-3p, mmu-miR-340-5p, mmu-miR-290a-5p, mmu-miR-324-3p, mmu-miR-694, mmu-miR-499-3p, mmu-miR-20a-5p, mmu-miR-329-3p,
mmu-miR-3110-5p, mmu-miR-3470a, mmu-miR-1896, mmu-miR-3064-5p, mmu-miR-377-3p

microRNA set: phagophore assembly site (GO:0000407)
